Ddit3 (DNA-damage inducible transcript 3)
Mus musculus, TransmiR v3, literature

Activated microRNAs (1):
- mmu-mir-708: PMID 21402790
